Organism: Rattus norvegicus
Source: Rat Genome Database disease ontology annotations
Evidence codes: ISO sequence orthology; ISS sequence or structural similarity

Genes annotated directly (2):
- Fgfr3 (fibroblast growth factor receptor 3): ISO from ClinVar PMID:10; ISO PMID:10073901; ISO PMID:11181569; 3 more
- Hspg2 (heparan sulfate proteoglycan 2): ISS from MouseDO

Further genes annotated to more specific terms (4):
- B4galt7 (beta-1,4-galactosyltransferase 7)
- Col1a1 (collagen type I alpha 1 chain)
- Dync2h1 (dynein cytoplasmic 2 heavy chain 1)
- Col2a1 (collagen type II alpha 1 chain)

Disease: thanatophoric dysplasia
An osteochondrodysplasia that results in short arms and legs with excess folds of skin.
Identifier: DOID:13481
Synonyms: Thanatophoric Dwarfism; Thanatophoric Dwarfisms; thanatophoric dysplasias; thanatophoric short stature
Parent terms: is a osteochondrodysplasia; is a achondroplasia; is a Infant, Newborn, Diseases; is a Congenital Limb Deformities
Child terms with annotated genes: Torrance type platyspondylic dysplasia (5); Thanatophoric Dysplasia, Type II (1); Thanatophoric Dysplasia, Type I (1)
